GO term: 9+0 non-motile cilium
Species: Homo sapiens
Database: Gene Ontology annotations
Description: A non-motile cilium where the axoneme has a ring of nine outer microtubule doublets but no central microtubules (and is therefore called a 9+0 axoneme).
Identifier: GO:0097731
Synonyms: 9+0 immotile cilium; non-motile 9+0 cilium
Parent terms: is a non-motile cilium
Child terms with annotated genes: photoreceptor cell cilium (130)
Aspect: cellular component
Evidence codes: EXP inferred from experiment; IBA biological aspect of ancestor; IDA direct assay; IEA electronic annotation

Genes annotated directly (11):
- PKHD1 (PKHD1 ciliary IPT domain containing fibrocystin/polyductin): located in, IEA
- ARL13B (ARF like GTPase 13B): is active in, EXP PMID:26582389; IEA | located in, IEA
- ENKD1 (enkurin domain containing 1): located in, IEA
- ARL13A (ARF like GTPase 13A): located in, IEA
- CFAP96 (cilia and flagella associated protein 96): located in, IDA PMID:29257953
- IFTAP (intraflagellar transport associated protein): is active in, IBA | located in, IEA
- PHYH (phytanoyl-CoA 2-hydroxylase): located in, IDA PMID:29257953
- C1orf115 (chromosome 1 open reading frame 115): located in, IDA PMID:29257953
- TULP3 (TUB like protein 3): located in, IDA PMID:20889716
- EXOC4 (exocyst complex component 4): is active in, EXP PMID:26582389
- DYNLL2 (dynein light chain LC8-type 2): located in, IDA PMID:29257953

Genes annotated directly: is active in, IEA (13):
NPY5R GALR3 MCHR1 NPFFR1 GALR2 TTLL4 SSTR3 NPY2R DRD5 IFT80 SMO TTLL6 DRD1

Further genes annotated to more specific terms (130):
ABCA4, ANK3, ARL3, ARR3, ATP1A4, BBS4, BSG, CACNA1F, CCDC66, CDHR1, CEP250, CEP290, CERKL, CETN1, CETN2, CETN3, CFAP410, CIB2, CNGA1, CNGA3, CNGB1, CNGB3, CRB1, DHRS3, EYS,
FAM161A, GNA11, GNAQ, GNAT1, GNAT2, GNAT3, GNB1, GNB5, GNGT1, GRK1, GRK4, GRK7, GUCA1A, GUCA1B, GUCA1C, GUCY2D, GUCY2F, HNF1A, IFT122, IFT140, IFT20, IFT52, IFT57, IMPG1, INHA,
IQCB1, KIAA1549, KIFAP3, LCA5, LYAR, MAGI2, MAK, MAP1A, MAP1B, MERTK, MYO3B, MYO7A, MYRIP, NAPEPLD, NPHP1, NPHP4, NXNL1, OCRL, OPN1LW, OPN1MW, OPN1MW2, OPN1MW3, OPN1SW, OPN3, OPN4,
OPN5, PCARE, PCDH15, PCDHB13, PCDHB15, PDC, PDE6A, PDE6B, PDE6C, PDE6D, PDE6G, PDE6H, PEX6, PHLPP2, PIP4K2A, PPEF2, PRCD, PROM1, PRPH2, PTGS1, RAB27A, RAB37, RCVRN, RD3, RGS9,
RGS9BP, RHO, ROM1, RP1, RP1L1, RPGR, RPGRIP1, RPGRIP1L, SAG, SAXO6, SDCCAG8, SEPTIN2, SHANK2, SLC24A1, SLC24A2, SLC24A4, SPATA7, SPTBN5, STX3, TBCC, TOPORS, TSGA10IP, TTC8, TULP1, USH1C,
USH1G, USH2A, VCAN, WDR19, WHRN
